# Malarial Anemia

Organism: Homo sapiens
Source: Rat Genome Database disease ontology annotations
Evidence codes: IAGP association of genotype and phenotype; IEP expression pattern

Result of ineffective erythropoiesis following malarial infection.

Genes annotated directly (3):
- FCGR3A (Fc gamma receptor IIIa): severity, IEP PMID:20231419 | susceptibility, IAGP PMID:23045477
- SLC4A1 (solute carrier family 4 member 1 (Diego blood group)): severity, IAGP PMID:16960783
- TLR9 (toll like receptor 9): susceptibility, IAGP PMID:23045477

Identifier: DOID:9008765
Parent terms: is a malaria; is a anemia
